# mmu-miR-221-5p

Organism: Mus musculus
Source: DIANA-TarBase v9

Targets supported by HITS-CLIP (242):
Abcc8, Aco2, Acsf3, Actr3, Actr8, Afg1l, Aftph, Akt3, Aldh4a1, Alkbh5, Ampd3, Angptl4, Ank, Ankrd1, Anxa7, Ap1g1, Apc, Arhgef17, Asb8, Atp6ap1, Atp7a, Atrnl1, Atrx, Azin1, Baz1b,
Birc2, Bmpr2, Cabcoco1, Cc2d1b, Ccdc82, Cdk6, Chd1, Ciao3, Cibar1, Clpb, Clptm1l, Cluh, Cnih1, Cnst, Copg1, Crip2, Crk, Csde1, Csk, Csl, Ctbp1, Ctnnd1, Ctsb, Czib, D5Ertd579e,
Dars1, Ddx3x, Ddx42, Diaph1, Dip2b, Dnajc16, Dynll2, Egln2, Eif3c, Emc1, Emilin2, Endog, Ep400, Epas1, Ero1a, Evi2, Faf1, Fam53c, Fcho2, Fem1b, Fes, Fhod3, Fkbp8, Flvcr2, Fnta,
Fosl2, Frmd4b, Gab1, Golga4, Gpx3, Gsk3b, Gtf2i, Herc2, Hlf, Hnrnpl, Hnrnpu, Hnrnpul2, Hpf1, Hsdl2, Huwe1, Iah1, Ifi207, Il6ra, Ino80d, Inppl1, Ipo8, Itgb1, Itgb2, Itsn1, Kat6a,
Kcnn4, Kdm4b, Klhl31, Klhl41, Lcor, Ldlr, Lpgat1, Lpl, Lrp1, Lrp5, Lsm6, Lsmem1, Lss, Macf1, Map3k3, Marf1, Mbnl1, Med13l, Mfsd8, Mgrn1, Midn, Mknk2, Mllt10, Msi2, Mtmr6,
Mx1, Myh11, Myof, Nae1, Ncbp1, Nckap1l, Ndel1, Nectin1, Nfatc3, Nfe2l1, Nisch, Nsd3, Osgin2, Oxa1l, P2ry6, Pcbp1, Pde4dip, Pfkm, Pgd, Phip, Phlda1, Phrf1, Pigq, Pip4k2a, Pold1,
Polr2b, Polr3g, Ppic, Prdm1, Preb, Prpf39, Prune2, Psd3, Psma2, Psmc5, Pspc1, Ptcd3, R3hdm2, Rab3gap1, Rabl6, Rbbp6, Rbm26, Rfwd3, Rgl2, Riok3, Rnft1, Rngtt, Ror1, Rora, Rragd,
Rtn3, Runx1, Sbno1, Sec24b, Sec61a1, Senp3, Serinc3, Sh3glb1, Slc10a3, Slc35a5, Slc37a2, Slc41a1, Slc4a7, Slfn5, Smad5, Snx1, Soat1, Sp100, Spag9, Spred1, Srrm2, Stip1, Stk10, Svil, Syne1,
Tagln2, Taok2, Tbc1d2b, Tmem109, Tmem164, Tmem33, Tmem59, Tnrc6a, Tnrc6b, Top2a, Trim56, Trp53inp1, Ttc33, Ttn, Twf1, Txlna, Txlnb, Ubap1, Ube2m, Ube3b, Uhrf1, Usp19, Vav1, Vegfa, Vps13c,
Wapl, Wipf1, Wtap, Xirp1, Xpo5, Xpot, Yars1, Yipf3, Yipf7, Yod1, Zfp445, Zfp871, Zfr, Zkscan1, Zmym3, Znfx1, Zswim3
